Organism: Homo sapiens
Source: DisGeNET, all sources
Class: Laboratory Procedure

Score 0.1 to 0.3 (56):
- ASIC2 (acid sensing ion channel subunit 2)
- AUH (AU RNA binding methylglutaconyl-CoA hydratase)
- SCARB1 (scavenger receptor class B member 1)
- HLA-DRB1 (major histocompatibility complex, class II, DR beta 1)
- AFF1 (ALF transcription elongation factor 1)
- SLC67A1 (solute carrier family 67 member 1)
- PCCB (propionyl-CoA carboxylase subunit beta)
- ROM1 (retinal outer segment membrane protein 1)
- SAG (S-antigen visual arrestin)
- SLCO1A2 (solute carrier organic anion transporter family member 1A2)
- TMEM187 (transmembrane protein 187)
- TKTL1 (transketolase like 1)
- H2BC4 (H2B clustered histone 4)
- DGKD (diacylglycerol kinase delta)
- SLCO1B1 (solute carrier organic anion transporter family member 1B1)
- POU6F2 (POU class 6 homeobox 2)
- MGLL (monoglyceride lipase)
- CFAP45 (cilia and flagella associated protein 45)
- SLCO1B3 (solute carrier organic anion transporter family member 1B3)
- EPCIP-AS1 (EPCIP antisense RNA 1)
- EXOC6 (exocyst complex component 6)
- UGT1A12P (UDP glucuronosyltransferase family 1 member A12, pseudogene)
- UGT1A11P (UDP glucuronosyltransferase family 1 member A11, pseudogene)
- UGT1A10 (UDP glucuronosyltransferase family 1 member A10)
- UGT1A8 (UDP glucuronosyltransferase family 1 member A8)
- UGT1A7 (UDP glucuronosyltransferase family 1 member A7)
- UGT1A6 (UDP glucuronosyltransferase family 1 member A6)
- UGT1A5 (UDP glucuronosyltransferase family 1 member A5)
- UGT1A2P (UDP glucuronosyltransferase family 1 member A2, pseudogene)
- UGT1A9 (UDP glucuronosyltransferase family 1 member A9)
- UGT1A4 (UDP glucuronosyltransferase family 1 member A4)
- UGT1A1 (UDP glucuronosyltransferase family 1 member A1)
- UGT1A3 (UDP glucuronosyltransferase family 1 member A3)
- DCHS2 (dachsous cadherin-related 2)
- ATG16L1 (autophagy related 16 like 1)
- USP40 (ubiquitin specific peptidase 40)
- HJURP (Holliday junction recognition protein)
- EPCIP (exosomal polycystin 1 interacting protein)
- TRPM8 (transient receptor potential cation channel subfamily M member 8)
- FAM234A (family with sequence similarity 234 member A)
- FRMD6 (FERM domain containing 6)
- CBLN2 (cerebellin 2 precursor)
- ZNF98 (zinc finger protein 98)
- MSL3B (MSL complex subunit 3B)
- MGAT4D (MGAT4 family member D)
- TDRP (testis development related protein)
- TMPRSS6 (transmembrane serine protease 6)
- CCDC171 (coiled-coil domain containing 171)
- JMJD1C (jumonji domain containing 1C)
- STEAP1B (STEAP family member 1B)
- SLCO1B7 (solute carrier organic anion transporter family member 1B7 (putative))
- MROH2A (maestro heat like repeat family member 2A)
- UGT1A13P (UDP glucuronosyltransferase family 1 member A13, pseudogene)
- HLA-DPA2 (major histocompatibility complex, class II, DP alpha 2 (pseudogene))
- RPL17P11 (ribosomal protein L17 pseudogene 11)
- SLCO1B3-SLCO1B7 (SLCO1B3-SLCO1B7 readthrough)

Disease: Bilirubin measurement
UMLS: C0344395
